ubiquitin-dependent protein catabolic process via the N-end rule pathway
Caenorhabditis elegans, Gene Ontology annotations

The chemical reactions and pathways resulting in the breakdown of a protein or peptide covalently tagged with ubiquitin, via the N-end rule pathway. In the N-end rule pathway, destabilizing N-terminal residues (N-degrons) in substrates are recognized by E3 ligases (N-recognins), whereupon the substrates are linked to ubiquitin and then delivered to the proteasome for degradation.

Identifier: GO:0071596
Synonyms: ubiquitin-dependent protein breakdown via the N-end rule pathway; ubiquitin-dependent protein catabolism via the N-end rule pathway; ubiquitin-dependent protein degradation via the N-end rule pathway
Parent terms: is a proteasome-mediated ubiquitin-dependent protein catabolic process
Aspect: biological process
Evidence codes: IBA biological aspect of ancestor; IEA electronic annotation

Genes annotated directly (3):
- ubr-1 (E3 ubiquitin-protein ligase ubr-1): involved in, IEA; IBA
- ubr-4 (UBR-type domain-containing protein): involved in, IBA
- F10G7.10 (E3 ubiquitin-protein ligase): involved in, IEA; IBA
